regulation of endoplasmic reticulum unfolded protein response
Dictyostelium discoideum, Gene Ontology annotations

Any process that modulates the frequency, rate or extent of endoplasmic reticulum unfolded protein response.

Identifier: GO:1900101
Synonyms: regulation of ER unfolded protein response; regulation of erUPR
Parent terms: is a regulation of intracellular signal transduction; is a regulation of response to endoplasmic reticulum stress
Regulates: regulates endoplasmic reticulum unfolded protein response
Child terms with annotated genes: regulation of IRE1-mediated unfolded protein response (1)
Aspect: biological process
Evidence codes: IMP mutant phenotype

Genes annotated directly (1):
- DDB_G0279823 (hypothetical protein): involved in, IMP PMID:33583106

Further genes annotated to more specific terms (1):
ireA
